Organism: Homo sapiens
Source: Gene Ontology annotations
Aspect: biological process
Evidence codes: IEA electronic annotation

Genes annotated directly (3):
- TLR7 (toll like receptor 7): involved in, IEA
- TLR8 (toll like receptor 8): involved in, IEA
- TLR9 (toll like receptor 9): involved in, IEA

Further genes annotated to more specific terms (21):
- EPG5 (ectopic P-granules 5 autophagy tethering factor)
- IRF5 (interferon regulatory factor 5)
- IKBKB (inhibitor of nuclear factor kappa B kinase subunit beta)
- IRAK4 (interleukin 1 receptor associated kinase 4)
- TLR3 (toll like receptor 3)
- RFTN1 (raftlin, lipid raft linker 1)
- TRAF6 (TNF receptor associated factor 6)
- TNIP2 (TNFAIP3 interacting protein 2)
- IRAK1 (interleukin 1 receptor associated kinase 1)
- MAP3K7 (mitogen-activated protein kinase kinase kinase 7)
- PIK3AP1 (phosphoinositide-3-kinase adaptor protein 1)
- UNC93B1 (unc-93B1 regulator of TLR signaling)
- SCIMP (SLP adaptor and CSK interacting membrane protein)
- IRF2 (interferon regulatory factor 2)
- NR1H4 (nuclear receptor subfamily 1 group H member 4)
- TICAM1 (TIR domain containing adaptor molecule 1)
- HAVCR2 (hepatitis A virus cellular receptor 2)
- IRF1 (interferon regulatory factor 1)
- MYD88 (MYD88 innate immune signal transduction adaptor)
- OAS1 (2'-5'-oligoadenylate synthetase 1)
- TNF (tumor necrosis factor)

GO term: endolysosomal toll-like receptor signaling pathway
The series of molecular signals initiated by a ligand binding to an endolysosomal pattern recognition receptor (PRR) of the toll-like family. PRRs bind pathogen-associated molecular pattern (PAMPs), structures conserved among microbial species.
Identifier: GO:0140894
Synonyms: endolysosomal pattern recognition receptor signaling pathway
Parent terms: is a cytoplasmic pattern recognition receptor signaling pathway
Child terms with annotated genes: toll-like receptor 3 signaling pathway (14); toll-like receptor 7 signaling pathway (5); toll-like receptor 8 signaling pathway (3); toll-like receptor 9 signaling pathway (12)
